Organism: Homo sapiens
Source: Harmonizome dataset Pathway Commons Protein-Protein Interactions
Set type: interacting protein
Association: protein-protein associations from low-throughput or high-throughput protein-protein interaction data
Measurement: association by data aggregation

Genes (12):
- APP (amyloid beta precursor protein)
- CTTNBP2 (cortactin binding protein 2)
- CTTNBP2NL (CTTNBP2 N-terminal like)
- HDAC6 (histone deacetylase 6)
- MOB4 (MOB family member 4, phocein)
- NIPSNAP1 (nipsnap homolog 1)
- OFD1 (OFD1 centriole and centriolar satellite protein)
- STRIP1 (striatin interacting protein 1)
- STRN (striatin)
- STRN3 (striatin 3)
- STRN4 (striatin 4)
- UNC119 (unc-119 lipid binding chaperone)

Gene list: RUFY3
RUN and FYVE domain containing 3.  (NCBI Entrez Gene Database, 22902)
Link: http://www.ncbi.nlm.nih.gov/gene/22902
